Organism: Mus musculus
Source: RegNetwork

Targets (471):
Nbea Rab11fip1 Rnf121 Plaat1 Lmbr1l Mcpt1 Slc29a1 AI118078 Csnk1g1 Rad54l2 Mgp Ddr2 Shc2 BC037034 Zfp148 Ago1 Gale Pex19 Nupr2 Foxn1 Traf3 Katnip Eppin Bcl2 Ttc4
Dusp16 Sec61a2 Crebzf Pnma3 Dnai1 Qki Zfp704 Opcml Tbx6 Spns1 St18 Tomm7 Dpp3 Bud31 Tln1 Apoa2 Mbnl1 Odz2 Smurf1 Cct4 Carm1 Macroh2a1 Nfat5 Ddx3y Orai1
Atp11a Arhgef12 Rapgef2 Vsir Lzts2 Lgi1 Kcnc1 Zfp618 Timm44 Spef1 Slc44a1 Cnot12 Nbl1 Ildr1 Mms22l Scn3a Sgk1 Zmym3 Acvr1 Slc20a1 Nsd2 Arhgef19 Otud5 Pafah1b1 BC025446
Adamts10 Impg2 Kif21b Lrfn2 Gas1 Sass6 Rbm15b Mau2 Rprm Vmn2r-ps11 B3gat3 Map1a Dbp Plekho2 Ca12 Atp9a Mta3 Ap5s1 Parva Il4ra Ndor1 Gprasp1 Gid4 Strada Tead3
Hint2 Tmcc2 Stx16 Slc36a1 Bmf Ca7 Chtf8 Acd Dgcr6 Col27a1 Myo18a Cpne2 Lemd2 Huwe1 Sclt1 Ccdc27 Usp47 Camk2g Zfp788 Lhx4 Abr Grb2 Prg2 Camk2n1 Kdm3a
Ash1l Jdp2 Aggf1 Snx27 Dkc1 Slc39a6 Bmal1 Ado Cadm4 Ptpn11 Spred3 Ivns1abp Abcf2 Kmt2a Dbn1 Egflam Chd5 Tmem107 Aqp5 Fxyd5 Nr1h2 Sorbs3 Kirrel1 Fgd2 Nup93
Gsk3b Nckap5l Tpm1 Eya4 Kank2 Lman2 Creg2 Trex2 Cops7a Nr3c1 Serpina3n Erc1 Igf2bp1 Diras2 Nectin1 Cnn1 She Gsg1l Cad Tnfrsf19 Brd3 Ankrd24 Cacnb4 Krt222 Lhx6
Kif14 Fzd9 Itsn1 Ccdc97 Fcgr4 Lsamp Agps Srf Rassf4 Fen1 Cuedc1 Sh3bgrl3 Jade2 Mepce Fam78b Dyrk1b Nptxr Thsd4 Dpysl5 Phf19 Ppp2r5b Ddr1 Rspo1 Hyal2 Zfp697
Atxn1l Eno1 Rcl1 Ezh2 Krt9 Cpt1b Tmem37 Elavl1 Macrod2 Mfap2 Ascc2 Ankrd23 Mag Krabd3 Lrrc15 Impdh1 Ppme1 Adam11 Gckr Setdb1 Ablim1 Awat2 Arel1 Phf20l1 Tmem8b
Eif4h Tmem151a Cyb561d1 Fhod3 Egr3 Scly Shisal1 Xbp1 Clpx Zdhhc6 Daam2 Mmp28 Col6a4 Tmbim6 Myh7 Myo19 Scrt2 Hook2 Gramd1a Rps6kc1 Ptgfrn Nck2 Lrrn2 Scamp5 Prx
Dlg5 Prima1 Nfic Pnoc Fbxo33 St8sia4 Gabarapl1 Ppp1r9a Cntnap1 Pdzd11 Zbtb20 Zdhhc9 Ube2d3 Hip1 Creb1 Eif2s1 Plin2 Pfkm Ccdc28a Syt6 Mapkbp1 Eapp Gsk3a Urm1 Ark2c
Rap1gds1 Ehmt2 Spock2 Muc20 Pinlyp Zfp827 Lmcd1 Atg9b Kdf1 Inhbb C80913 Ptpn1 Slc9a1 Acot11 Ptdss1 Pklr Ppp1r10 Prmt2 Kcnh5 Tent5c Slc29a3 Mbnl2 Rimkla Creb5 Nfyb
Zfyve28 Hesx1 Nova1 Cav1 Cnot9 Eif4ebp3 Homer3 Mtx1 Ankrd13b Tssk4 Bnc2 Efnb1 Rasl12 AI593442 L1cam Oxsr1 Tbpl1 Picalm Rps6kb1 Ypel1 Nipal4 Tnfrsf1a Clic5 Lrp4 Eno1b
Mnat1 Pard6a Wdr82 Fkbp5 Polr3d Nrxn2 Stat6 Cd59b Cox7b Snrpb Sp140 Igf2bp3 Lrp10 Cdh16 Vps37d Vta1 Gramd2b Dmbx1 Mlec Med20 Enpp2 Polr2g Pde6d Shc4 Sorcs3
Tmem216 Cldn1 Setd5 Sec14l4 Gba2 Trim11 Padi1 Pou2f1 Pgk1 Rgma Nfya C1galt1 Brpf3 Vps41 Adamts6 Plp1 Vav1 Rc3h2 Wnk4 Scn2b Alas2 Matcap1 Klf6 Gm13547 Sbf1
Il17rd Chd4 Osgin1 Poldip2 Neo1 Sntb2 Cdipt Npepl1 Mmp24 Sel1l3 Zfp46 Notch4 Scn1a Ttc7b Usp2 Clasp1 Akap4 Cxcl12 Mss51 Rims3 Spg21 Nf1 Scn4a Spry4 Slc38a12
Tmem178b Tanc2 Wipf1 Per1 Usp19 Nsfl1c Prcc Tbl1xr1 Cic Akap9 Golga1 Stx1a Pitpnm2 Phyhip Pik3cg Hnrnpul1 Rex1bd Phf21a Brap Ippk Glcci1 Tsr1 Stk32b Amer3 Adcyap1r1
Atxn2l Bbc3 Rfc1 Sppl2b Elmo2 Psmf1 Gnas Col11a1 Gzf1 Fbxo41 Phldb1 Dot1l Xirp1 Cbx6 Ctif Mylk2 5730455P16Rik Eefsec Cyp2s1 Sox6 Dclre1b Slc22a7 Nat8l Eri3 Epb41l1
Zc3h18 Nol3 Ccdc22 Fam168b BC056474 Srrm4 Sack1g 1700037C18Rik Luc7l Rhoa Plch2 Vamp2 Emx1 Hrh3 Rps5 Mlst8 Cep350 Rnf24 Nsg2 Ephb3 Ranbp10

Regulator: mmu-miR-763 (microRNA 763)
